Kinase: DYRK1A (dual specificity tyrosine phosphorylation regulated kinase 1A)
Species: Homo sapiens
Database: KEA3, STRING library
Content: functional partners from STRING

Associated proteins (1411):
CRTC1, FLNA, TPTE2, PDLIM5, RMND5A, TOR3A, SOS1, SGK2, IRAK1, DPYSL3, THOC1, RPTOR, ERN2, BIN1, HTR3A, TNFRSF11B, PLS3, PFKFB1, TUBB6, SP7, POTEB2, RBFOX3, BTRC, RHPN2, CDKN2A,
FASLG, TMPRSS3, POU5F1, CSTF2T, NAMPT, CA4, SRPK2, ANXA9, ID2, CCND2, EHMT2, SSH2, DNMT3L, FBXL13, PPP3CC, TYK2, RBM15, HOMER3, POU4F2, EPHA5, PLK1, PPP1R3F, MED1, CDH13, ATAD2B,
RNASEL, CIRBP, CLTC, ANXA10, CCDC85B, FEZF1, PDE8A, PCDHB4, FGG, PDK3, ZMYM2, HMGN1, ANKDD1A, HIP1, ARL17A, JUP, NLGN4X, XPA, ANXA5, CHN1, PPP4C, PTCH1, BACH2, PRKACA, LYN,
SUFU, USP25, PHF10, LRP1B, ABLIM2, TPM3, GRIN2B, SIRT2, RBL1, AIFM1, NCKAP1, CCNH, PRKAR2A, CDK5R1, DLG3, PUM1, ITPKB, TBR1, RGL1, UBE3A, LIMK1, SEPTIN8, DRD4, TMEM230, KCNJ15,
RCAN2, PPP6R3, RPS29, TP53RK, PQBP1, RABGEF1, SENP1, RPL35, PFKFB4, RIOK2, UBE2I, EGF, HPGDS, ACP5, GART, PTPN2, EDN1, NTRK1, YWHAH, STAT3, FTCD, LIN52, ZYG11B, CNTNAP2, MAPK7,
MAP2K1, ARL4A, YES1, CLIP1, ZNF445, TPM1, DUSP22, HIP1R, H3-7, SLC32A1, PPP2CA, HNRNPA2B1, ANKRD65, DCTN1, PTGS2, LIPH, MED12, DGKE, C10orf71, TUBB, CDH9, CREB1, MMP9, AHCY, PPP4R3A,
RELN, MED21, ANP32A, FGA, PHAX, RIMS1, ZNF146, HSP90AA1, BBOX1, PRKACB, POTEG, PICALM, DCXR, ACHE, ARHGAP45, SNRNP35, ARL17B, DOP1B, LBR, GAS7, KIT, DDB1, C1QTNF7, PTPN7, SOX2,
PRDX6, ABCD3, SGSM2, UFL1, TAB2, SATB2, ZFP14, CDKL5, RET, NSF, EFCAB5, SLC25A16, IKZF5, HSF4, GRIK2, FOXR2, PIK3C2G, SLIRP, RAF1, AXL, PDE6B, RMND5B, NFKBIA, TGFBR2, ARL5B,
CHRNA4, SCN1A, ERBB2, PLK5, TNFSF11, ARF4, GGNBP2, BACE2, DCAF7, NDUFV3, ETS2, ASH1L, PHGDH, PDGFRB, BCL6, C2CD2, CUL1, TRAK2, ATRX, RIT2, GRWD1, EPHB1, ZCRB1, SH3BGR, BOLL,
NFATC4, TMEM130, EN2, SMARCD3, PSEN2, CASP9, DAXX, GATA3, HK1, POTEC, PRKAB1, NUP107, DIABLO, RALY, TP53AIP1, SMARCC1, RPS6KA3, PDPK1, ARL6, CAND1, CDK5, NUCB1, RCAN1, RAC3, HASPIN,
SKOR1, NFATC3, NTRK3, ANKRD61, PTTG1IP, WDR13, CHKA, RPS25, ZBTB33, TNFRSF1A, BCL2L1, SGK3, CRY1, VPS26C, MAP3K19, GSK3B, PRDM10, KDM5C, HIPK3, ARF3, LATS2, DYNLL2, CTDSPL, PPP2R5C, ARL14,
INSR, TNS2, GAPDH, CSNK1D, PIGP, POLR3D, AHDC1, H1-0, AURKA, HNRNPCL2, U2AF1, PGK1, GK2, DYRK4, DSCR8, SMAD3, TUBA3C, TMEM50B, DUSP13B, ZDHHC9, TSC1, ACTA1, PPP3CB, HSF2, KPNA6,
GLCCI1, ABL1, CNOT1, MAP1B, DUSP29, PTPN1, FNTB, EHBP1, DUSP1, EGLN2, RPS6KB2, BRSK1, PTPN11, CACNA1C, TRIM63, SRF, MAP3K7, KLHDC2, ATP13A2, CPA3, LEMD3, PTPRZ1, DUSP19, ANKRD60, SCN8A,
PRKX, ANK1, USP48, DUSP8, EIF2D, ACTRT3, FOXO6, OLIG2, YWHAG, CCDC25, POTEM, PRKAG3, ORAI1, PPP1CC, TRH, PIM2, STXBP1, TCF7, TBC1D15, DUSP21, PRKAG1, TAB1, TBC1D7, ANKEF1, TUBB8,
RAD51B, PLEKHA4, SEPTIN12, MBD5, TRA2B, PRP4K, XPO1, SP3, KATNAL1, SPAG17, LIN9, SF3B1, PPP1R12A, TRAF3, DUSP28, TPM2, PPP5C, ADCY10, DPYSL2, INS, TREH, USP18, CIT, KATNAL2, HACE1,
CHRNA2, SOS2, PRMT2, WDTC1, TLE3, EZH2, ACTL7B, GUK1, SAC3D1, DYRK3, PAX6, KLHDC9, ARID1B, SHANK1, TBC1D17, PTPN23, FOS, TRNAU1AP, PRKAB2, CSNK2B, GLI1, GLIS2, MCM4, BMP1, KLHDC10,
KCNH5, PHYHIP, ITPKC, ARF5, MAP3K1, NCCRP1, PCP4, PSMG1, NELFA, ANKRD27, CHN2, NEDD8, NCOR1, FOXP2, JAK3, ZDHHC14, MRTFA, YWHAB, PPP2R5D, DNAJC6, POGZ, ZC3H13, DCAF11, CCND3, ANKDD1B,
AXIN2, KCNN4, HIPK4, PDE9A, ARHGAP19, ACTL7A, FAM3B, EPHA7, IP6K3, KRAS, ARL15, POTEI, ABHD12, CRYZ, SRGAP3, ILK, RHPN1, SYMPK, CYTH2, CSNK1G3, PPP3R1, NES, FBXO42, ZBED1, ADAR,
SRSF4, PPP1CB, IDS, IGF1R, SCAF4, SEPTIN5, DUSP26, MELK, PIDD1, CADPS, CSNK2A2, CHCHD2, CDC37L1, NEDD4, SHANK2, PCBP3, SMG1, TTBK1, MEF2C, FGF2, FRYL, KDM2B, GLI2, DUSP12, SYK,
MED13, H2AZ1, MT-CYB, DGKQ, CDC14A, MRPL39, PRMT5, SETBP1, FAM76A, TLNRD1, ACTB, SKP1, PTPRA, MARK3, DUSP14, NRXN1, IQSEC2, DUSP16, PTPDC1, FOXK2, KATNA1, CCND1, EP400, S100A6, RBM3,
CSTF2, SET, DONSON, CCNB1, PFKFB3, SRSF5, TRA2A, MORC4, TUBE1, MYEF2, ZNF516, HIPK2, WDR38, RHOBTB1, WSB1, MAOA, ATM, RAC1, SNCA, SNAP91, CLK3, HNRNPCL1, GATA2, RBBP7, FAS,
NRG2, NCAPH2, STK32A, NTN1, CAPN1, UNC45A, SMARCB1, SH3TC2, ZNF775, CILK1, EIF4B, ACTG1, TUBA3E, VRK2, CYFIP1, SLC2A10, SLC5A3, PIAS3, WRN, ZBTB21, RUNX2, PTPA, EFL1, TESK1, RAB39B,
HNF1A, TTBK2, EIF4G2, ANXA4, ARL5C, KAT6A, CDC42, KCNJ6, IRAK4, ZNF618, CNOT3, TFAP4, CPA2, HSPA8, PCDH10, HESX1, LEKR1, NTRK2, LCA5L, DUSP5, CDC7, RBBP4, YAP1, ACTBL2, TUBB4A,
GYS2, LATS1, RHOC, SPOP, SERPINA7, WNT1, RHOB, CLK2, SLC2A13, E2F6, SENP5, VPS11, FMR1, GAPVD1, PTCH2, RIPK2, PNN, AHNAK2, SRCAP, CREBBP, VCX3A, REL, PDXK, STK32C, CTDSP2,
CPA4, DUSP10, RBL2, POTEJ, RHOBTB2, A1BG-AS1, KDR, FBXL3, PKNOX1, PRKG1, RBM39, PEPD, PIAS2, DUSP3, PTEN, CDK11B, POU4F3, SEPTIN3, TRADD, SMARCD1, TRRAP, USP28, SENP2, PSMC5, IL2,
RBM25, POFUT2, HNRNPA0, U2AF1L4, UBR7, PIK3R4, CLDN14, MAPK11, CPT1A, JMJD6, RRM2B, USP34, LRRK2, ALAS2, CDK8, PRKACG, CPB2, MAK, SNAI1, NLGN1, SUMO1, TNF, USP7, PHF1, SCAF8,
CRACR2B, AHI1, PIM1, MAOB, SRPK3, FBXW7, RASGRF2, ANXA13, RPS6KB1, TUBA1B, RGS3, REST, PAAF1, SOD1, E2F5, PRPF8, NF1, SP4, HSF1, KMT2C, ANXA11, MARK2, CFAP410, ACTN1, SLF1,
CABIN1, ABCB7, STYXL2, TRIM23, INO80, PPM1D, KLHDC1, ATF3, RB1, SETD4, NEK2, POTEF, PTPN5, PTPRR, HDAC1, CUL2, ERBB4, LTN1, GAK, TAF4, PBK, CDK10, WAC, PIP4K2C, ITSN2,
GLI3, GFM1, IFNAR1, AGL, E2F4, CPB1, TIAL1, IKZF3, GMNN, IGSF5, PRRT2, EIF4G1, MON2, EPHA2, MAP3K14, LGALS4, TLE1, WDR5, CCNT1, ATAD2, SLC9A1, FOXO1, INPP5D, PLK2, CUL3,
CLIC6, FYN, SRSF3, SYNJ2, CDKN1B, RBFOX1, FRK, MANF, TMEM200C, UFSP2, HRAS, ATP5PO, H3C1, MOK, PGK2, CTDSP1, YY1, FAM53C, CSNK1E, DUSP4, NCOR2, ERN1, DIP2A, EFTUD2, GYS1,
CNTN5, PTPN20, SCN2A, KMT2E, WSB2, CSNK1A1, CIC, SSH3, SRSF10, WWC1, KATNIP, PLPP7, VEGFA, ACTC1, HARS1, SLC16A2, ANLN, HNRNPM, MAPK13, GSK3A, FEZF2, SULT1E1, TIAM1, SLC2A12, SPRED1,
ARFGEF1, PDK4, WDR59, SYNRG, MCM5, CAMKK1, IL10RB, SLC8A1, LIN37, ADNP, MEF2D, MAPKAPK5, TANC2, DNM1, CAMKK2, APP, VPS29, FGGY, TBATA, MYO9A, NUMB, ELAVL3, TUBA1C, CDH8, WDR4,
PRPF6, TFEC, KMT2A, BANF1, ANXA8, ELN, INPPL1, ARL4C, SH3BGRL, PBRM1, H2BC21, FLT3, KCNA1, WDR73, DHH, SRSF12, GATA1, ARFGEF2, UCP3, FBXW11, SEPTIN1, CHRNB2, E2F3, BDNF, RPS19BP1,
EGFR, SEPTIN7, CPA5, SYNJ1, PPP2CB, CLASRP, WEE2, F2R, MST1, EIF4G3, PPP6C, DUSP2, AURKB, EPHA4, SLC37A1, NFAT5, STK32B, SLC35E3, NEFL, RALYL, NSDHL, CTBP1, RBM34, USP9X, LZTS2,
TPTE, ACTN3, PUM2, DICER1, CHRNA3, DLG4, RIPPLY3, E2F7, FAM117B, AKT2, SEPTIN14, KDM4A, GAD1, RAC2, PCNX1, HUNK, AKAP5, PLK4, RIPK4, WDR88, IP6K1, MAPK14, H2BC3, VPS35, FOXM1,
SMARCA4, ASB7, SPATC1L, WDR27, BTK, OGT, CSNK2A1, PAH, AIDA, SRSF9, RANBP2, ANKRD44, CCNK, ARL11, STYX, NAA15, SMARCC2, HSFX1, PKMYT1, GBE1, LCK, CLK4, APOE, CFAP52, ACTN2,
SHPK, SKP2, DUSP18, IKBKG, CAND2, KMT5B, NUP37, MAP3K10, MYO16, EHBP1L1, SYN1, ACTG2, SUMO4, IQGAP1, EP300, PRKN, BMPR2, EIF2B5, SYNGAP1, DCAF10, PPP3CA, PC, MYOD1, GPR83, GMIP,
CARHSP1, RAVER1, NRBP1, ANKAR, USP40, PDE10A, NFATC2, CD40LG, TLE4, TERT, PTPRG, PRKAR1A, SUMO3, BRSK2, FADD, RACK1, CSF2, ABCG1, PORCN, GET1, ACTL8, PDCD6IP, LOC102724560, TUBB8B, KCTD13,
CHAF1B, ACTR1B, MAPK3, FAM13B, IGF1, TMEM11, WDR90, S100B, HNRNPC, TPPP, GAPDHS, EPM2A, UNC80, WDR5B, IP6K2, IDE, DRD1, NANOG, RIOK1, PSMC1, EIF4E, POTEH, C21orf91, GABRB3, CHD8,
BACE1, CDK1, ANXA2, CHD7, TBCE, SEPTIN6, POU4F1, SIPA1L1, PHKA2, HTR1A, SEPTIN9, ELAVL2, ZC3H6, FMN1, CERT1, SKOR2, ANXA6, RRAS2, PRL, G6PC1, ITSN1, CCNA2, ARF6, YWHAE, ARL6IP6,
UBR2, PPA2, INHBC, FLT1, CCNB2, TOP1, PDK1, CADPS2, ABLIM1, SIRT5, CPA1, DSCR4, STYXL1, SGK1, ANXA3, IL3, TNS4, AMBRA1, WDR49, HTT, DUSP6, CTBP2, BAZ2A, FOXK1, MYBL2,
GRIN2A, TUBA1A, LRCH3, IPMK, YWHAZ, ANKRD53, GNB1L, PRR16, UCP2, MED30, NEDD4L, HNRNPA3, SDR42E1, CNTN6, EEF2, NCAM2, SRRM1, PRKAG2, DUSP9, EMX1, SLC13A5, CCNG2, SIK1, RABEPK, UBR5,
MYLK3, POTEE, USP47, PAXBP1, SIRT1, SLC2A8, SRSF1, NEK6, CENPE, RAP1B, LIN54, ADAMTS1, SLC13A2, HIPK1, SIRT7, SRP54, MORC3, SYP, TCF7L2, STK38, RAB39A, SRPK1, LUC7L3, KCNAB1, AVPR1A,
GRID2IP, ARL4D, CCDC82, IL6, BMAL1, FOXG1, PKN2, TNS1, TNS3, SEMA5A, KCNH1, CBR3, HEMK2, TBL1XR1, PIM3, RPS6KA5, UNC119, ROCK2, ITPR1, ADCYAP1, SRSF6, BRWD1, SYCE1L, PASK, SIRT4,
AUTS2, MYC, MET, CNOT8, NOTCH1, GATA4, CDK2, CDH10, MEF2A, ODR4, HOMER2, E2F8, NRG1, SON, DAZL, SP1, DDX3X, ACTL10, CDK9, ARF1, EPHA3, SENP3, CRELD1, MAP3K5, GNPNAT1,
MDM2, CHRNA6, TXK, CASP3, TNKS, AAK1, YY2, LIN7C, TCF20, WEE1, E2F1, POTED, PEA15, EIF4H, CHEK2, NRIP1, ATP13A1, PSEN1, DYRK2, TUBB4B, CHAMP1, RUFY2, HNRNPAB, ATXN1, PTPN12,
SIRT6, ARHGAP29, SLC6A4, ZBTB20, TIA1, BRAF, NRAS, CDK12, TUBB2A, RAD54L2, PPA1, SLC2A1, DPF1, IGBP1, PAIP1, SH3GL2, HDAC2, MPP2, ELAVL1, TPR, CDK11A, MEF2B, CDC37, FOXP1, SNRNP70,
MED13L, RBM15B, JAM2, SLITRK1, SFN, CRYZL1, PRDM15, IL4, MX2, ARID2, GABPA, NR6A1, SETD2, PINK1, SULT2B1, NLGN3, ALK, CTTNBP2, FOXO3, ACTL9, RHEB, GUCY1B1, MECP2, LEF1, TBP,
MAP3K3, MLST8, USP24, FNTA, MAPK12, CAPN15, PPM1B, MAPK1, DCX, PXN, CBR1, CTSL, SIM2, SIM1, PCBD2, B3GALT5, ACTN4, DUSP15, PSMC2, COL18A1, COL1A1, RAP2B, SMURF2, TNNI3K, JUN,
RERE, CUL4B, PEX7, PTPN22, IL5, FOXO4, CSNK1G2, MTOR, AMPH, STMN2, UQCR10, TTC3, STAG2, JAK2, CRY2, OLIG1, ARL5A, ANXA1, RHOA, VPS39, RNF169, ANKLE1, NRG3, ADARB1, BCL2L11,
TPM4, TNKS2, TUBA4A, IFNGR2, EEF1G, CDK7, EPHB2, CDC14B, ALAS1, SIRT3, PAX4, JADE3, MX1, SHH, REM1, ACTR1A, RBM23, NDUFAF5, PPP1CA, ACTRT2, ZNF507, ADCY5, HSFX2, LMNB1, PLK3,
ACTL6B, SLC2A6, KSR1, LIG3, TSC2, SPEN, DTX1, DUSP7, RAP1A, FES, SRC, ZMYM4, PTPN18, BMP2K, MAPT, ZYG11A, ACTL6A, ARL9, ALB, SPRY2, GK, DSCAM, ANK2, RCAN3, MC3R,
SSH1, ACTA2, RNF39, CCT8, CDK19, CPEB4, MAPK15, MAST1, DMTN, PRKAR2B, NR1H2, JAZF1, CDV3, TUBB1, NGF, CCNL2, USP41P, HNRNPA1, ERBB3, DNAJB4, ANXA8L1, CEL, RAG2, TOLLIP, EPHB3,
EFR3B, SEPTIN4, MEI1, ZBTB35, SEPTIN2, ZNF567, CDKN1A, H4C1, GRIN1, MYO9B, STK38L, TRIP12, CCNC, TCF7L1, SMARCA1, NFATC1, SRSF2, HNRNPD, RBM11, TUBA3D, BICRAL, EP400P1, CNOT7, TIPRL, E2F2,
PRKAR1B, CTNNB1, SMARCA2, MAP3K2, FBXO8, CLK1, SUMO2, TBC1D21, JAG1, GATAD2B, PPP5D1P, TUBB2B, HTR1B, HNRNPA1L2, RNF4, PIAS1, TBCA, PER2, HTR7, MAPK6, KMT2D, RD3, CTCF, WASL, ACTRT1,
MBP, CDKN3, DUSP23, PLRG1, YWHAQ, AFP, LIPI, WDFY3, TG, KANSL1, GK5, PDK2, TP53, ANK3, BMX, ACTR10, CHRNB4, TBC1D25, ATF6, RPRD2, ANXA7, BCKDK, FAM76B, HLCS, CTSC,
AXIN1, ELAVL4, SRSF7, CNBD2, AKT1, HNRNPDL, RCOR1, PCDHGB1, EPHA1, DIP2C, FRY
